Hepatic vein thrombosis
Homo sapiens, Human Phenotype Ontology gene annotations

An obstruction in the veins of the liver caused by a blood clot (thrombosis).

Identifier: HP:0030243
Synonyms: Blood clot in liver vein; Hepatic venous thrombosis
Parent terms: is a Splanchnic vein thrombosis

Genes with this phenotype in their diseases (10):
- CALR (calreticulin): Essential thrombocythemia (ORPHA:3318, occasional); Budd-Chiari syndrome (ORPHA:131, frequent)
- CD55 (CD55 molecule (Cromer blood group)): protein-losing enteropathy (OMIM:226300, 2/11)
- F5 (coagulation factor V): Budd-Chiari syndrome (ORPHA:131, frequent)
- JAK2 (Janus kinase 2): Essential thrombocythemia (ORPHA:3318, occasional); Budd-Chiari syndrome (ORPHA:131, frequent)
- MPL (MPL proto-oncogene, thrombopoietin receptor): Essential thrombocythemia (ORPHA:3318, occasional)
- PIGM (phosphatidylinositol glycan anchor biosynthesis class M): hypercoagulability syndrome due to glycosylphosphatidylinositol deficiency (OMIM:610293)
- SERPINC1 (serpin family C member 1): Hereditary thrombophilia due to congenital antithrombin deficiency (ORPHA:82, occasional)
- SH2B3 (SH2B adaptor protein 3): Essential thrombocythemia (ORPHA:3318, occasional)
- TET2 (tet methylcytosine dioxygenase 2): Essential thrombocythemia (ORPHA:3318, occasional)
- TP53 (tumor protein p53): Essential thrombocythemia (ORPHA:3318, occasional)
